Organism: Mus musculus
Source: Gene Ontology annotations
Aspect: biological process
Evidence codes: IBA biological aspect of ancestor; IMP mutant phenotype; NAS non-traceable author statement; TAS traceable author statement

Genes annotated directly (6):
- Actn1 (actinin, alpha 1): involved in, TAS PMID:15841212
- Epb41l3 (erythrocyte membrane protein band 4.1 like 3): involved in, TAS (occurs in neuron) PMID:21966409
- Ptk2b (PTK2 protein tyrosine kinase 2 beta): involved in, IMP PMID:12960403
- Septin7 (septin 7): acts upstream of or within, IMP (occurs in helper T cell) PMID:22232702
- Synpo (synaptopodin): involved in, NAS PMID:15841212
- Wdr1 (WD repeat domain 1): involved in, IMP PMID:17515402

Genes annotated directly: involved in, IBA (7):
Rhobtb2, Rhobtb1, Rhog, Rac1, Ppp2r3c, Rac3, Rac2

Further genes annotated to more specific terms (51):
Actr3, Actr3b, Akap11, Anln, Arf6, Arpc1a, Arpc1b, Arpc2, Asb7, Calr, Cavin3, Cdk5, Coro1c, Dlg1, Ehd2, Epb41, Epb41l1, Epb41l2, Ezr, Fmnl1, Fmnl2, Gulp1, Iqgap1, Iqgap2, Iqgap3,
Kank1, Kcnc3, Kif21a, Llgl1, Llgl2, Misp, Nckap1, Nckap1l, Nlgn1, Pafah1b1, Pdcd6ip, Plec, Plek, Pls1, Ppfia1, Ppfibp1, Rab13, Racgap1, Rhoq, Rock1, Rock2, Rtkn, Strip1, Tln1, Trpv4,
Vil1

GO term: cortical cytoskeleton organization
A process that is carried out at the cellular level which results in the assembly, arrangement of constituent parts, or disassembly of cytoskeletal structures in the cell cortex, i.e. just beneath the plasma membrane.
Identifier: GO:0030865
Synonyms: cortical cytoskeleton organisation
Parent terms: is a cytoskeleton organization
Child terms with annotated genes: cortical actin cytoskeleton organization (45); cortical microtubule organization (9); cytoskeletal matrix organization at active zone (1)
